GOBP_NEGATIVE_REGULATION_OF_GLYCOPROTEIN_METABOLIC_PROCESS
Mus musculus, MSigDB 2026.2.Mm, GO biological process

negative regulation of glycoprotein metabolic process

Exact source: GO:1903019

Members (19):
- Slc2a10 (solute carrier family 2 (facilitated glucose transporter), member 10)
- Acot8 (acyl-CoA thioesterase 8)
- Hbegf (heparin-binding EGF-like growth factor)
- Ptx3 (pentraxin related gene)
- Itm2c (integral membrane protein 2C)
- Bace2 (beta-site APP-cleaving enzyme 2)
- Jak3 (Janus kinase 3)
- Itm2a (integral membrane protein 2A)
- Adam10 (a disintegrin and metallopeptidase domain 10)
- Gdpd5 (glycerophosphodiester phosphodiesterase domain containing 5)
- Mesd (mesoderm development LRP chaperone)
- Cst3 (cystatin C)
- Apcs (amyloid P component, serum)
- Itm2b (integral membrane protein 2B)
- Abca7 (ATP-binding cassette, sub-family A member 7)
- Ago2 (argonaute RISC catalytic subunit 2)
- Mest (mesoderm specific transcript)
- Aatf (apoptosis antagonizing transcription factor)
- Mgat4d (MGAT4 family, member D)
